Organism: Homo sapiens
Source: Probes & Drugs

Targets (9):
- CASP3 (caspase 3): biochemical pActivity 4.15
- CYP1A2 (cytochrome P450 family 1 subfamily A member 2): biochemical pActivity 4.5
- CYP2C19 (cytochrome P450 family 2 subfamily C member 19): biochemical pActivity 4.45
- CYP2D6 (cytochrome P450 family 2 subfamily D member 6 (gene/pseudogene)): biochemical pActivity 4.55
- PHKA2 (phosphorylase kinase regulatory subunit alpha 2): biochemical pActivity 5.2
- RBBP9 (RB binding protein 9, serine hydrolase): covalent
- SENP6 (SUMO specific peptidase 6): biochemical pActivity 4.76
- SENP7 (SUMO specific peptidase 7): biochemical pActivity 5.53
- SENP8 (SUMO peptidase family member, NEDD8 specific): biochemical pActivity 4.2

Compound: PD139848
